microRNA: mmu-miR-128a
Species: Mus musculus
Database: miRecords validated targets

Validated targets (1):
- Adora2b (adenosine A2b receptor): PMID 20388705
